Organism: Gallus gallus
Source: miRDB v6.0
Method: targets predicted by MirTarget, scored from 50 to 100; a score above 80 is most likely real

Predicted targets, score 80 to 90 (51):
CACYBP RNF7 GPR26 HAUS3 PTPRC PLA2G4A KDM3A NARF PAXIP1 GNAQ LRRTM1 SMC4 AFF4 PNPLA3 NHLRC3 CIT C2orf76 SRFBP1 NAA15 CASP6 PDCD1LG2 GPD1L TOB1 FIG4 GCM2
IKZF2 LRATD1 FFAR4 F2RL1 CTBP1 HACD2 SPTBN1 NEO1 SLC24A3 NINJ2 STK17B MAN1A2 OSBPL9 SYNJ1 BOD1L1 GDE1 SKI CUX2 GOLGA3 COX19 ZNF106 RAD51B NFXL1 ABCC10 LOC101750112
CNOT6L

Predicted targets, score 90 to 100 (11):
ARHGEF39, CPEB4, DAZAP1, FAM161B, GOLGA7, JMY, KLF13, NDUFB9, NTS, PLA2G4EL2, UBE2V2

Transcript models since retired from RefSeq, score 80 or more (44):
- XM_015290563
- XM_015291634
- XM_015295643
- XM_015276619
- XM_015277358
- XM_015279053
- XM_015287200
- XM_015275552
- XM_015291186
- XM_015287207
- XM_015275556
- XM_015295642
- XM_015287107
- XM_015290568
- XM_015279206
- XM_015287202
- XM_015284512
- XM_015297556
- XM_015291737
- XM_015290567
- XM_015287106
- XM_015289393
- XM_015295641
- XM_001234035
- XM_015300095
- XM_015295646
- XM_015290566
- XM_015294063
- XM_015284690
- XM_015275673
- XM_015282061
- XM_015276125
- XM_015290570
- XM_015295645
- XM_015275551
- XM_015276456
- XM_015291633
- XM_015282980
- XM_015290569
- XM_015290565
- XM_015295647
- XM_015290564
- XM_015295640
- XM_015277356

microRNA: gga-miR-216a
